Neuronal acetylcholine receptor alpha-10 (CHRNA10)
Therapeutic Target Database, clinical trial target

Gene: CHRNA10
Synonyms: Nicotinic acetylcholine receptor subunit alpha 10; NACHR alpha 10; CHRNA10
Class: Neurotransmitter receptor
Function: Ionotropic receptor with a probable role in the modulation of auditory stimuli. Agonist binding may induce an extensive change in conformation that affects all subunits and leads to opening of an ion-conducting channel across the plasma membrane. The channel is permeable to a range of divalent cations including calcium, the influx of which may activate a potassium current which hyperpolarizes thecell membrane. In the ear, this may lead to a reduction in basilar membrane motion, altering the activity of auditory nerve fibers and reducing the range of dynamic hearing. This may protect against acoustic trauma.

Drugs by highest clinical status
Phase 1: ACV-1 (modulator)
Investigative: [3H]methyllycaconitine (antagonist)
